NuA4 histone acetyltransferase complex
Rattus norvegicus, Gene Ontology annotations

A complex having histone acetylase activity on chromatin, as well as ATPase, DNA helicase and structural DNA binding activities. The complex is thought to be involved in double-strand DNA break repair. Subunits of the human complex include HTATIP/TIP60, TRRAP, RUVBL1, BUVBL2, beta-actin and BAF53/ACTL6A. In yeast, the complex has 13 subunits, including the catalytic subunit Esa1 (homologous to human Tip60).

Identifier: GO:0035267
Synonyms: TIP60 histone acetylase complex; TIP60 histone acetyltransferase complex
Parent terms: is a H4/H2A histone acetyltransferase complex
Aspect: cellular component
Evidence codes: IBA biological aspect of ancestor; IEA electronic annotation; ISO sequence orthology; ISS sequence or structural similarity

Genes annotated directly (11):
- Ing3 (inhibitor of growth family, member 3): part of, ISS; IBA; IEA; ISO
- Yeats4 (YEATS domain containing 4): part of, ISO
- Morf4l2 (mortality factor 4 like 2): part of, IBA; ISO
- Mrgbp (MRG domain binding protein): part of, IBA; IEA; ISO
- Kat5 (lysine acetyltransferase 5): part of, ISS; IBA; ISO
- Ruvbl1 (RuvB-like AAA ATPase 1): part of, ISS; ISO
- Morf4l1 (mortality factor 4 like 1): part of, ISS; IBA; ISO
- Epc2l1 (enhancer of polycomb homolog 2 (Drosophila)-like 1): part of, IEA; IBA
- Trrap (transformation/transcription domain-associated protein): part of, ISO
- Actb (actin, beta): part of, IBA; ISO
- Actl6a (actin-like 6A): part of, ISO

Genes annotated directly: part of, IBA (7):
Yeats2, Kat8, Actl6b, Actg1, Actg1l1, LOC102552318, Actbl2

Genes annotated directly: part of, IEA; IBA; ISO (4):
Dmap1 Epc2 Epc1 Ep400

Genes annotated directly: part of, IEA; ISO (5):
Brd8, Vps72, Meaf6, Ruvbl2, Mbtd1
